Organism: Arabidopsis thaliana
Source: Plant Cistrome DAP-seq (O'Malley et al. 2016)
Assay: DAP-seq on PCR-amplified, unmethylated leaf genomic DNA
Peaks: 3362
Target rule: peak summit from 1,000 bp upstream to 200 bp downstream of the gene start

Genes with a peak near their start (1126):
3xHMG-box2, AAP8, AARE, ABCB1, ABCB9, ABCG12, ABCG31, ABCG5, ABO5, ABR1, ACA4, ACR7, ACS8, ACYB-2, ADS2, AFH1, AFP2, AGD6, AGF1, AGO10, AGP18, AGP23, AKRP, AMR1, AMT1;3,
AOR, APC3, APE1, APL, ARAD2, ARLA1C, ASHR2, AT1G01350, AT1G01453, AT1G01471, AT1G01810, AT1G01930, AT1G01940, AT1G01990, AT1G02180, AT1G02190, AT1G02710, AT1G03020, AT1G03022, AT1G03520, AT1G04200, AT1G04560, AT1G04670, AT1G04930, AT1G04945,
AT1G05136, AT1G05860, AT1G06330, AT1G06880, AT1G07590, AT1G08210, AT1G08710, AT1G08950, AT1G10400, AT1G10530, AT1G11380, AT1G11540, AT1G11572, AT1G11640, AT1G11850, AT1G11930, AT1G12150, AT1G12160, AT1G13755, AT1G13820, AT1G14205, AT1G14225, AT1G14450, AT1G14590, AT1G14780,
AT1G15060, AT1G15140, AT1G15150, AT1G15825, AT1G15830, AT1G16690, AT1G18460, AT1G19310, AT1G19960, AT1G19970, AT1G19980, AT1G20270, AT1G20280, AT1G20290, AT1G20880, AT1G21160, AT1G21670, AT1G21975, AT1G22410, AT1G22470, AT1G22890, AT1G23390, AT1G23410, AT1G23600, AT1G23750,
AT1G23830, AT1G24130, AT1G24600, AT1G25320, AT1G25530, AT1G26100, AT1G26160, AT1G26450, AT1G26640, AT1G26650, AT1G27135, AT1G27210, AT1G27990, AT1G29270, AT1G29290, AT1G29470, AT1G30800, AT1G31720, AT1G32290, AT1G33250, AT1G34580, AT1G36095, AT1G36150, AT1G36640, AT1G36675,
AT1G44080, AT1G47497, AT1G48160, AT1G48170, AT1G48200, AT1G48210, AT1G48590, AT1G48750, AT1G49730, AT1G49740, AT1G50270, AT1G50290, AT1G50910, AT1G50920, AT1G51370, AT1G51410, AT1G52510, AT1G52860, AT1G53705, AT1G54290, AT1G54300, AT1G54410, AT1G54420, AT1G54890, AT1G55040,
AT1G55160, AT1G55365, AT1G55630, AT1G56080, AT1G56085, AT1G56540, AT1G59630, AT1G59690, AT1G60380, AT1G61575, AT1G61620, AT1G62010, AT1G62422, AT1G62490, AT1G63535, AT1G63540, AT1G64490, AT1G64500, AT1G64618, AT1G65070, AT1G65080, AT1G65950, AT1G66235, AT1G66475, AT1G66630,
AT1G66640, AT1G66870, AT1G67130, AT1G68500, AT1G68580, AT1G69900, AT1G70650, AT1G71000, AT1G71180, AT1G71280, AT1G71290, AT1G71350, AT1G71370, AT1G71530, AT1G71850, AT1G71950, AT1G72175, AT1G72240, AT1G72530, AT1G73180, AT1G73320, AT1G73602, AT1G73650, AT1G73940, AT1G74240,
AT1G75710, AT1G75860, AT1G75870, AT1G76185, AT1G77010, AT1G77680, AT1G77830, AT1G77840, AT1G77880, AT1G77992, AT1G78040, AT1G78280, AT1G78560, AT1G78850, AT1G79540, AT1G80060, AT1G80745, AT2G01008, AT2G01010, AT2G01020, AT2G01021, AT2G01023, AT2G01422, AT2G01480, AT2G01680,
AT2G01790, AT2G01970, AT2G02061, AT2G03360, AT2G04090, AT2G04190, AT2G05590, AT2G05632, AT2G05812, AT2G05995, AT2G07360, AT2G07687, AT2G08986, AT2G10602, AT2G11462, AT2G12461, AT2G13440, AT2G13660, AT2G16360, AT2G16586, AT2G16800, AT2G16990, AT2G17442, AT2G19240, AT2G19410,
AT2G19630, AT2G20360, AT2G20465, AT2G21130, AT2G21385, AT2G21480, AT2G21690, AT2G21700, AT2G22270, AT2G22420, AT2G22890, AT2G22900, AT2G23672, AT2G23840, AT2G24410, AT2G24560, AT2G25130, AT2G25697, AT2G25760, AT2G25964, AT2G27505, AT2G28085, AT2G28600, AT2G29520, AT2G30830,
AT2G31940, AT2G32415, AT2G32600, AT2G33300, AT2G33550, AT2G33690, AT2G33780, AT2G34810, AT2G34970, AT2G36090, AT2G36260, AT2G37310, AT2G37320, AT2G37730, AT2G40200, AT2G40760, AT2G40800, AT2G41178, AT2G41225, AT2G41760, AT2G42170, AT2G42270, AT2G42320, AT2G42520, AT2G42560,
AT2G43460, AT2G43490, AT2G43540, AT2G43550, AT2G43580, AT2G44630, AT2G44640, AT2G45161, AT2G45620, AT2G45780, AT2G45930, AT2G45940, AT2G45990, AT2G46120, AT2G46200, AT2G46290, AT2G46520, AT2G46900, AT2G46915, AT2G47280, AT2G47610, AT3G01060, AT3G01210, AT3G01360, AT3G01620,
AT3G01630, AT3G01720, AT3G01850, AT3G01860, AT3G02740, AT3G03270, AT3G03405, AT3G03410, AT3G03420, AT3G03847, AT3G03852, AT3G03890, AT3G03920, AT3G04010, AT3G04020, AT3G04525, AT3G04650, AT3G05725, AT3G06040, AT3G07090, AT3G07115, AT3G07340, AT3G07870, AT3G08750, AT3G09310,
AT3G09410, AT3G09430, AT3G09440, AT3G09505, AT3G09630, AT3G09980, AT3G10060, AT3G10526, AT3G10680, AT3G10986, AT3G11591, AT3G12502, AT3G13227, AT3G13500, AT3G13700, AT3G13840, AT3G13880, AT3G14480, AT3G15180, AT3G15251, AT3G15290, AT3G15480, AT3G15520, AT3G15780, AT3G17130,
AT3G18250, AT3G18310, AT3G19274, AT3G19630, AT3G19920, AT3G19990, AT3G20390, AT3G21215, AT3G21755, AT3G21781, AT3G22180, AT3G22540, AT3G23940, AT3G24060, AT3G24600, AT3G25060, AT3G25573, AT3G25577, AT3G25580, AT3G25805, AT3G25990, AT3G26115, AT3G26130, AT3G26470, AT3G26590,
AT3G26610, AT3G26612, AT3G26950, AT3G27630, AT3G27640, AT3G28321, AT3G29240, AT3G29300, AT3G30460, AT3G32896, AT3G32905, AT3G41762, AT3G41768, AT3G41979, AT3G42148, AT3G42150, AT3G42660, AT3G43280, AT3G43290, AT3G43432, AT3G43583, AT3G44140, AT3G44400, AT3G44620, AT3G44700,
AT3G44950, AT3G45420, AT3G45880, AT3G45965, AT3G46800, AT3G47030, AT3G47840, AT3G48460, AT3G48490, AT3G48550, AT3G49230, AT3G49490, AT3G49820, AT3G49830, AT3G50140, AT3G50270, AT3G50682, AT3G50685, AT3G50790, AT3G50895, AT3G51330, AT3G52860, AT3G53170, AT3G53370, AT3G53600,
AT3G54360, AT3G54363, AT3G54366, AT3G54510, AT3G54630, AT3G55350, AT3G55680, AT3G55690, AT3G56120, AT3G56260, AT3G56270, AT3G57157, AT3G57470, AT3G57540, AT3G59052, AT3G60410, AT3G60730, AT3G60897, AT3G60980, AT3G61010, AT3G61200, AT3G61420, AT3G61790, AT3G62710, AT3G63360,
AT4G00040, AT4G00350, AT4G00870, AT4G00872, AT4G01400, AT4G01410, AT4G02820, AT4G03460, AT4G03610, AT4G04221, AT4G04223, AT4G07950, AT4G07965, AT4G08760, AT4G09560, AT4G09587, AT4G09649, AT4G10030, AT4G10130, AT4G10140, AT4G10270, AT4G10390, AT4G11270, AT4G11440, AT4G12290,
AT4G12600, AT4G13170, AT4G13630, AT4G13720, AT4G14090, AT4G14096, AT4G14100, AT4G15460, AT4G15830, AT4G15840, AT4G16215, AT4G16490, AT4G16540, AT4G16855, AT4G16970, AT4G16980, AT4G17350, AT4G17453, AT4G17760, AT4G18030, AT4G19240, AT4G19410, AT4G19830, AT4G19890, AT4G20190,
AT4G21140, AT4G21740, AT4G21890, AT4G21926, AT4G22350, AT4G22360, AT4G22460, AT4G23820, AT4G23840, AT4G24204, AT4G24440, AT4G24820, AT4G25170, AT4G25580, AT4G26040, AT4G27720, AT4G28140, AT4G28260, AT4G28706, AT4G29000, AT4G29360, AT4G30040, AT4G31030, AT4G31441, AT4G31875,
AT4G32340, AT4G32390, AT4G32670, AT4G32700, AT4G33280, AT4G34310, AT4G34412, AT4G34415, AT4G34480, AT4G34920, AT4G35720, AT4G36010, AT4G36105, AT4G36510, AT4G36550, AT4G36580, AT4G36945, AT4G36960, AT4G37280, AT4G38140, AT4G38250, AT4G38260, AT4G38401, AT4G38405, AT4G38410,
AT4G38480, AT4G38560, AT4G38640, AT4G38650, AT4G38810, AT4G39170, AT4G39580, AT4G39690, AT4G39795, AT4G39838, AT4G39880, AT4G39952, AT5G01070, AT5G01170, AT5G01200, AT5G01670, AT5G01790, AT5G01881, AT5G01910, AT5G02450, AT5G02870, AT5G02960, AT5G03030, AT5G03100, AT5G03660,
AT5G03944, AT5G03990, AT5G04160, AT5G05240, AT5G05550, AT5G05570, AT5G06440, AT5G06750, AT5G06755, AT5G08200, AT5G09560, AT5G09890, AT5G10340, AT5G11230, AT5G11580, AT5G11650, AT5G11770, AT5G11980, AT5G12100, AT5G12310, AT5G12320, AT5G13030, AT5G14105, AT5G14440, AT5G14450,
AT5G14680, AT5G15500, AT5G15510, AT5G15581, AT5G15820, AT5G16810, AT5G16990, AT5G17070, AT5G17262, AT5G17570, AT5G18590, AT5G18850, AT5G19440, AT5G19740, AT5G19970, AT5G20110, AT5G20430, AT5G23850, AT5G23950, AT5G24460, AT5G24570, AT5G25070, AT5G25080, AT5G25800, AT5G26890,
AT5G27370, AT5G27980, AT5G27990, AT5G28040, AT5G34829, AT5G35810, AT5G35830, AT5G37130, AT5G37220, AT5G38520, AT5G38670, AT5G38720, AT5G38730, AT5G38820, AT5G39020, AT5G39940, AT5G40620, AT5G41450, AT5G41590, AT5G42635, AT5G43245, AT5G45910, AT5G45920, AT5G47090, AT5G47330,
AT5G47340, AT5G47660, AT5G48790, AT5G49110, AT5G49665, AT5G50830, AT5G51900, AT5G52970, AT5G53260, AT5G53710, AT5G53720, AT5G54100, AT5G54170, AT5G54210, AT5G55060, AT5G55855, AT5G56140, AT5G57300, AT5G57310, AT5G58020, AT5G58210, AT5G58530, AT5G60460, AT5G60680, AT5G60990,
AT5G61140, AT5G61290, AT5G61412, AT5G62060, AT5G62080, AT5G62200, AT5G62340, AT5G63370, AT5G63690, AT5G63820, AT5G64270, AT5G64320, AT5G64710, AT5G65100, AT5G65300, AT5G65880, AT5G66053, AT5G66060, AT5G67020, AT5G67411, AT5G67455, ATG8F, ATGRIP, ATGSTF13, ATI1,
AtIPCS3, ATL43, ATMAP4K ALPHA1, ATPD, ATPUP13, ATRER1C1, ATS, ATZW10, AXS2, BAM1, BAM6, BAP2, BCAT3, BIO1, BNS, BON2, BSK7, BSK9, BT3, CAK4, CAT5, CAX11, CCD7, CDKB1;2, CESA1,
CESA5, CGL1, ChlAKR, CHR42, CHX21, CINV1, CIPK18, CKB1, CLC-D, CLE14, CLPC1, CLPP6, CNGC10, COL4, COR47, CPB, CPK15, CPNIFS, CRD1, CRK32, CRK42, CRR21, CSI1, CSLB01, CXIP4,
CYP709B2, CYP716A2, CYP718, CYP71B10, CYP96A11, CYP96A5, CYSB, DABB1, DAD1, DEAR3, DEG14, DGK7, DGR2, DHAR1, DHAR3, DHS1, DPA4, EBS3, ECS1, EMB1674, EMB2219, EMB2261, EMB2730, emb2742, EMB2770,
EMB2771, EMB3131, EMB3143, EML3, ENODL16, ENODL17, ENODL18, ENODL19, ENODL9, EPC1, ERD10, ERD3, ERF11, ERF110, ERF53, EXLA2, EXO70H4, EXO70H8, EXO84B, EXPA12, EYE, FAF2, FBP7, FBS1, FBW2,
FHIT, FLA15, FRI, FRS2, FRS6, FTRA1, FtsHi1, FUC95A, FZL, GAD2, GAMMA CA1, GAMMA-TIP, GATL5, GAUT15, GDI1, GDU6, GGPS6, GH3.3, GH9B8, GIK, GLDH, GLIP6, GPP1, GRX480, GSA1,
GSL05, GSTF10, GSTU4, GSTU6, GTE7, GulLO1, HAC5, HAP6, HBP5, HD1, HDT4, HKL3, HPL1, HPR3, HRD, HSF1, HTA12, HVA22D, HVA22E, HVA22K, HXK2, IAA2, IAA6, ILP1, IMD2,
IMPA-7, IP5PII, KDTA, KEA2, LBD11, LEA14, LGT9, LHCB2.2, LHCB6, LINC2, LKP2, LPP2, LRL3, LRS1, LSF1, LTI30, MAMI, MAP2A, MAPKKK14, MCT2, MED22B, MEE50, MGT4, MIR416, MIR447a,
MIR777, MKK5, MPK20, MS3, MSI2, MSL3, MT1A, MTHFR2, MTO2, MUR3, MYB12, MYB120, MYB5, MYB76, MYB85, MYB97, NAC045, NAC086, NAC089, NAGS1, NAP7, NATA1, NDF5, NEK3, NG1,
NHL1, NIG, NIMIN-2, NodGS, NOXY38, NP3, NRAMP2, NRS/ER, NRT1.1, NTMC2T5.2, NTT, NUDT2, NUDT6, NUDX26, OFP12, OLEO4, OMR1, OPR2, OVA5, OXA1, P58IPK, PAD2, PAI2, PAO3, PAP25,
PDC3, PDCB1, PDE312, PDF1.5, PDIL5-1, PDV1, PERK14, PERK4, PFK2, PFK5, PGL34, PGPS2, PHB3, PHB4, Phox4, PHS1, PIP1A, PIRL9, PLA-I{beta]2, PLP3a, PME1, PME38, PMM, POM1, PP2-A1,
PPOX, PQL3, PRA1.B1, PRA1.E, PRA1.F4, PRA1.G1, PRF5, PRHA, PRK5, PRMT11, PRP1, PRP39, PRP40C, PRS3, PRX52, PSAD-2, PSB27, PTAC13, PTM, PTP1, PYL7, QUA1, QWRF9, RABA2c, RABH1a,
RAD51C, RALFL21, RALFL33, RAP2.9, RAS1, RBL3, RECQ4A, RECQL2, RGF6, RHA1, RHA3A, RHA3B, RHD3, RHM1, RID3, RIE1, RKL1, RLK, RLK902, ROC3, ROF1, RPE, RPL18, RR10, RSW10,
RTFL9, SARA1A, SAUR26, SAUR27, SAUR28, SCO3, SD3, SDG38, SEC15B, SEC5B, SERAT1;1, SGT1B, SHN2, SHV2, SHW1, SK13, sks15, sks4, sks5, SLK1, SLY1, SNF7.2, SNRK2.3, SNRK2.5, SOL1,
SOS5, SPPL4, SPPL5, SQE6, SRF4, SS3, SSR16, STN8, STR16, SUS2, SUVR4, SWP, SYNC3, SYP61, TAF12, TAF13, TAR1, TBL2, TBL41, TBL43, TEX1, Tic20-I, TIM13, TIM9, TIP2,
TKL, TLP2, TLP8, TMN7, TOC1, TOC120, TOM22-I, TOP1BETA, TOP3A, TPI, TPPI, TPR2, TPR3, TRM25, TRX-M4, TRXF1, TT5, U2.2, UBP7, UCC3, UDG4, UGT85A5, UGT88A1, UMAMIT43-psi, UMAMIT9,
UPL2, UTr7, UVI4, VFB1, VLN3, VTE5, WAG1, WOX13, WOX7, WRKY13, WRKY26, WRKY38, WRKY47, WRKY48, WRKY58, WRKY8, WTF9, WUS, XIB, XIF, XT1, XT2, XTH8, YLS2, YUC7,
ZFP8

Regulon: AT1G36060 binding targets
Family: AP2EREBP
Product: Integrase-type DNA-binding superfamily protein
GEO sample: GSM1925035
